microRNA set: CCCACCU
Species: Homo sapiens
Database: miEAA, miRBase Seed family mature

microRNAs (1):
- hsa-miR-1224-3p
